Organism: Homo sapiens
Source: DisGeNET, all sources
Class: Disease or Syndrome

Score 0.3 or more (3):
- NOS3 (nitric oxide synthase 3)
- PON1 (paraoxonase 1)
- ARHGAP9 (Rho GTPase activating protein 9)

Score below 0.1, mostly text-mined (27):
PLCD1 ALDH2 SGCD ABCC9 CAD CAV1 CSE1L CTNND1 CYBA ACE DECR1 EDN1 UTS2R HTR1B HTR2A IL6 MMP3 OPA1 CXCL12 XDH PLA2G7 SLC14A2 DLK1 MED23 BCAR1
DLL1 TMX2-CTNND1

Disease: Coronary Artery Vasospasm
UMLS: C0010073
